# HP_PUNCTAL_STENOSIS

Organism: Homo sapiens
Source: MSigDB 2026.2.Hs, Human Phenotype Ontology

Punctal stenosis. Punctal stenosis is a condition in which the external opening of the lacrimal canaliculus is narrowed or occluded. [PMID:22848141]

Members (11):
- LIPN (lipase family member N)
- SULT2B1 (sulfotransferase family 2B member 1)
- ALOX12B (arachidonate 12-lipoxygenase, 12R type)
- NIPAL4 (NIPA like domain containing 4)
- ASPRV1 (aspartic peptidase retroviral like 1)
- CYP4F22 (cytochrome P450 family 4 subfamily F member 22)
- ALOXE3 (arachidonate epidermal lipoxygenase 3)
- ABCA12 (ATP binding cassette subfamily A member 12)
- FOXL2 (forkhead box L2)
- SDR9C7 (short chain dehydrogenase/reductase family 9C member 7)
- TGM1 (transglutaminase 1)

Exact source: HP:0025572
